Organism: Homo sapiens
Source: Enrichr library Rare Diseases AutoRIF ARCHS4 Predictions
Set type: genes associated with a disease
Resource: https://amp.pharm.mssm.edu/geneshot/

Genes (200):
LAP3, SERPINA4, PARP10, IL1B, RNF19B, LILRB4, F5, OASL, SLAMF7, F7, HP, FGB, AFM, C1RL, VTN, APOC1, SAA4, SIGLEC1, GRAMD1A, ZMYND15, CTSH, AGT, CD274, A1CF, FCGRT,
MAN2B1, ITIH1, CFI, GLYCTK, DHX58, SBNO2, GJB1, MST1, TF, ANG, ACSL1, SLC39A14, AMBP, C2orf72, MAT1A, G6PC1, SERPINC1, ACOD1, CXCL16, AMPD3, SERPINA7, OSCAR, DUSP9, CCR5, HPD,
GAA, IL27, TYMP, ITIH4, APOH, APOC4-APOC2, ADH6, PAH, SEMA4G, SPHK1, ABCC6, SERPINA1, GPC3, CTSZ, LRG1, APOB, TNFRSF1B, NR1I2, ABCG8, C4A, PCK2, ARHGEF10L, RELB, ITIH2, FMO5,
SLC22A7, IGFBP1, TNFRSF14, A2M, SQOR, APOM, CCL3L3, C5, SLCO2B1, AHSG, EHD1, XXBAC-BPG116M5.17, C4BPA, IL10RA, OGFR, CD40, ST6GAL1, ALDH4A1, GK, SERPINA5, GRN, ZC3H12A, ORM2, ASGR2, CPB2,
C8B, HPR, RP5-966M1.6, ABCB4, PFKFB3, FLVCR2, RHBDF2, APOC2, SLC38A3, CSF1R, SRC, ACSL4, NFKB2, IRAK2, ACSM5, GPR132, LILRB2, MST1P2, C1QB, NR1H4, IL1RN, PILRA, IL10, NINJ1, TRAF1,
ICAM1, SLC2A2, GPR84, RP11-903H12.5, HCK, FGG, INHBC, KNG1, C4B, PLAUR, MBL2, C4B_2, SLC13A5, TAP1, UGT2B10, SERPIND1, SELENOP, HGD, C1QC, LITAF, SOCS3, TM4SF5, C8A, FGL1, HGFAC,
HELZ2, C1QA, PROC, ADORA2A, FABP1, APOA2, SEC16B, C2, BCL3, ITIH3, ABCC2, HLA-A, CD68, POR, SLC22A1, FGA, PLG, CYP27A1, TNFAIP2, SERPINF2, HNF4A, TNIP1, CD4, MMP19, BPIFB2,
CXCL3, CFB, ORM1, PRODH2, CP, MLXIPL, ALB, SLC15A3, ABCG5, HYAL1, SMLR1, NFKB1, PIK3R5, AGXT, F11, SERPINA11, F2, FTCD, SOCS1, GCKR, SERPINA3, APOA5, HPN, ASGR1, HNMT

Set: Sjogren's syndrome juvenile secondary to autoimmune disease
